Organism: Homo sapiens
Source: miEAA, miRTarBase mature

microRNAs (2):
- hsa-miR-181a-5p
- hsa-miR-23b-3p

microRNA set: DDX27
